cellular response to actinomycin D
Rattus norvegicus, Gene Ontology annotations

Any process that results in a change in state or activity of a cell (in terms of movement, secretion, enzyme production, gene expression, etc.) as a result of an actinomycin D stimulus.

Identifier: GO:0072717
Parent terms: is a cellular response to antibiotic; is a response to actinomycin D; is a cellular response to nitrogen compound; is a cellular response to oxygen-containing compound
Aspect: biological process
Evidence codes: IEP expression pattern; ISO sequence orthology

Genes annotated directly (2):
- Gfer (growth factor, augmenter of liver regeneration): involved in, IEP PMID:23073658
- Tp53 (tumor protein p53): involved in, ISO
